# PMC10031281-mmc2.xlsx-Drug Repurposing genes-Down-regulated Genes

Organism: Homo sapiens
Source: Enrichr library Rummagene signatures
Set type: gene sets mined from supplementary tables of open-access papers
Resource: https://rummagene.com/

Labelled down (163):
ACOXL ACSL6 ADCYAP1R1 AP1M2 ATP1A2 ATP8A2 BDNF BNC2 CAMKV CCDC172 CD74 CDC50B CDCP1 CDH1 CDKL2 CFAP95 CHGA CHST4 CKMT1A CKMT1B CLDN10 CLDN7 CNMD CR2 CRABP1
CRIP3 CYP2S1 DCX DDX25 EAF2 EGR1 EIF5A EIF5AL1 ESRP1 FEZF1 FGF19 FGF2 FOXD3 GABRP GALNT3 GDAP1 GDPD2 GIPC2 GLB1L3 GPR160 GPR19 GRHL1 GRHL2 GRIA4 GRM4
GSG1 H4C1 H4C11 H4C12 H4C13 H4C14 H4C15 H4C16 H4C2 H4C3 H4C4 H4C5 H4C6 H4C8 H4C9 HESX1 HMGN5 HOOK1 IDO1 KCND2 KLB KLRG1 LAD1 LCK LRAT
LUZP2 MAP7D2 MARVELD3 MT1X MT2A MX1 MX2 MYCN MYO5C NANOG NANOGP1 NANOGP8 NECAB1 NFE2L3 NKAIN1 NMI NMRK2 NOP16 NOPCHAP1 NSG1 PAH PCLO PDGFA PEX5L PHC1
PIM2 PLA2G4C PMAIP1 PMEL POLR3G POU3F1 PPARGC1B PSMB8 PTBP2 PTPRZ1 PTX3 RND3 RNF144B RORB SCG3 SCG5 SCGB3A2 SCN2A SCN9A SCNN1A SEC14L5 SFRP2 SHANK2 SLC16A14 SLC25A21
SLC38A4 SLC41A2 SLC51A SLC5A5 SLCO4A1 SMPDL3B SNTB1 SOX2 SP100 SPTSSB ST14 ST8SIA3 STAMBPL1 STEAP1 STEAP1B SYNPO2 SYT14 SYT6 TAFA4 TENT5B TERF1 THBS2 TIMP4 TLL2 TNFRSF8
TOX TRIML2 TTC39C UBE2L6 UNC13A UNC5D USP18 USP41P USP44 VSNL1 VWDE ZDHHC15 ZSCAN10

Study: PMC10031281
